Disease: developmental and epileptic encephalopathy 51
Species: Homo sapiens
Database: Alliance of Genome Resources disease annotations
Description: A developmental and epileptic encephalopathy characterized by onset of intractable seizures and hypotonia in the first days or weeks of life and severely delayed psychomotor development that has material basis in homozygous or compound heterozygous mutation in the MDH2 gene on chromosome 7q11.
Identifier: DOID:0080433
Synonyms: DEE51; early infantile epileptic encephalopathy 51; EIEE51
Parent terms: is a early infantile epileptic encephalopathy; is a autosomal recessive disease; is a developmental and epileptic encephalopathy
Evidence codes: IAGP association of genotype and phenotype; IEA electronic annotation

Associated genes (1):
- MDH2 (malate dehydrogenase 2): implicated, IAGP | implicated via orthology, IEA based on MDH1 (Sce)
